microRNA set: Peroxisome
Species: Gallus gallus
Database: miEAA, KEGG mature

microRNAs (1):
gga-miR-2131-5p
